# IGHG2

Organism: Homo sapiens
Source: Enrichr library BioPlex 2017
Set type: proteins that physically interact with the named protein or belong to its complex
Resource: http://bioplex.hms.harvard.edu/

Genes (29):
ATF7IP, FCF1, CIDEA, MSL2, PDE4DIP, MAPK6, FRMD1, TBC1D22B, STAMBP, ALDH3A1, HSD17B10, SNX27, ABRAXAS2, ASCC1, DDX19B, CDK15, ZSCAN20, ICE2, CA8, ZNF354C, AKR1A1, ACD, CYP3A5, RBM24, PLSCR4,
SUSD3, GDPD1, KHDC4, DDX31
